congenital myopathy 9A
Rattus norvegicus, Rat Genome Database disease ontology annotations

A congenital myopathy that is characterized by neonatal hypotonia, poor feeding, fractures of the long bones, and respiratory insufficiency and that has material basis in homozygous mutation in the FXR1 gene on chromosome 3q28.

Identifier: DOID:0081343
Synonyms: CMYO9A; CMYP9A; congenital myopathy 9A with respiratory insufficiency and bone fractures; congenital myopathy with respiratory insufficiency and bone fractures; MYORIBF
Parent terms: is a autosomal recessive disease; is a congenital myopathy; is a respiratory failure; is a Bone Fractures
Evidence codes: ISO sequence orthology

Genes annotated directly (1):
- Fxr1 (FMR1 autosomal homolog 1): ISO from OMIM; ISO from ClinVar PMID:25741868
